Waardenburg Syndrome Type 2
Rattus norvegicus, Rat Genome Database disease ontology annotations

Identifier: DOID:9002843
Synonyms: WS2
Parent terms: is a Waardenburg syndrome
Child terms with annotated genes: Waardenburg syndrome type 2A (1); Waardenburg syndrome type 2E (2); Waardenburg Syndrome Type 2F (2)
Evidence codes: ISO sequence orthology

Genes annotated directly (2):
- Mitf (melanocyte inducing transcription factor): ISO from ClinVar PMID:15284851
- Nrl (neural retina leucine zipper): ISO from ClinVar PMID:25741868

Further genes annotated to more specific terms (3):
- Kitlg (KIT ligand)
- Mtfmt (mitochondrial methionyl-tRNA formyltransferase)
- Sox10 (SRY-box transcription factor 10)
